Organism: Homo sapiens
Source: Harmonizome dataset GWASdb SNP-Disease Associations
Set type: disease
Association: gene-disease associations by manual GWAS curation
Measurement: genetic association by data aggregation from genome-wide association and other genetic association studies

Genes (91):
- TCF19 (transcription factor 19)
- MSH5 (mutS homolog 5)
- C2 (complement C2)
- CFB (complement factor B)
- WHR1 (winged helix repair factor 1)
- TSBP1 (testis expressed basic protein 1)
- MUCL3 (mucin like 3)
- BTNL2 (butyrophilin like 2)
- VARS2 (valyl-tRNA synthetase 2, mitochondrial)
- C6orf15 (chromosome 6 open reading frame 15)
- HLA-DQA1 (major histocompatibility complex, class II, DQ alpha 1)
- GPANK1 (G-patch domain and ankyrin repeats 1)
- PRRC2A (proline rich coiled-coil 2A)
- ABCF1 (ATP binding cassette subfamily F member 1)
- HCG18 (HLA complex group 18)
- NOTCH4 (notch receptor 4)
- MUC22 (mucin 22)
- TRIM31 (tripartite motif containing 31)
- MUC21 (mucin 21, cell surface associated)
- RNF39 (ring finger protein 39)
- POU5F1 (POU class 5 homeobox 1)
- POLR1H (RNA polymerase I subunit H)
- PSORS1C1 (psoriasis susceptibility 1 candidate 1)
- HCG9 (HLA complex group 9)
- PSORS1C3 (psoriasis susceptibility 1 candidate 3)
- MICB (MHC class I polypeptide-related sequence B)
- GPSM3 (G protein signaling modulator 3)
- TNIP1 (TNFAIP3 interacting protein 1)
- LOC100506023
- IKZF3 (IKAROS family zinc finger 3)
- TRAF3 (TNF receptor associated factor 3)
- DTNBP1 (dystrobrevin binding protein 1)
- SGCZ (sarcoglycan zeta)
- GSDMB (gasdermin B)
- TNPO3 (transportin 3)
- RORA (RAR related orphan receptor A)
- SHISAL2A (shisa like 2A)
- ZPBP2 (zona pellucida binding protein 2)
- SEC22A (SEC22 homolog A, vesicle trafficking protein)
- NTF3 (neurotrophin 3)
- KALRN (kalirin RhoGEF kinase)
- LRRK2 (leucine rich repeat kinase 2)
- PLEKHG5 (pleckstrin homology and RhoGEF domain containing G5)
- MEGF11 (multiple EGF like domains 11)
- ZNF667 (zinc finger protein 667)
- RASSF2 (Ras association domain family member 2)
- PLCL1 (phospholipase C like 1 (inactive))
- CORO1C (coronin 1C)
- NUF2 (NUF2 component of NDC80 kinetochore complex)
- MTSS1 (MTSS I-BAR domain containing 1)
- NKAIN3 (sodium/potassium transporting ATPase interacting 3)
- MAMLD1 (mastermind like domain containing 1)
- IVD (isovaleryl-CoA dehydrogenase)
- ROR1 (ROR family WNT receptor 1)
- ANK1 (ankyrin 1)
- PTPN22 (protein tyrosine phosphatase non-receptor type 22)
- RRN3 (RNA polymerase I transcription factor RRN3)
- RSBN1 (round spermatid basic protein 1)
- BARX2 (BARX homeobox 2)
- ADCY5 (adenylate cyclase 5)
- STARD3 (StAR related lipid transfer domain containing 3)
- CSN1S2BP (casein alpha s2 like B, pseudogene)
- SLIT3 (slit guidance ligand 3)
- EDA (ectodysplasin A)
- SLC39A11 (solute carrier family 39 member 11)
- SH3GLB2 (SH3 domain containing GRB2 like, endophilin B2)
- CNTN5 (contactin 5)
- CAMKMT (calmodulin-lysine N-methyltransferase)
- IDO2 (indoleamine 2,3-dioxygenase 2)
- PSTPIP1 (proline-serine-threonine phosphatase interacting protein 1)
- NPAS3 (neuronal PAS domain protein 3)
- GNA14 (G protein subunit alpha 14)
- PHTF1 (putative homeodomain transcription factor 1)
- TOX (thymocyte selection associated high mobility group box)
- KIAA1549 (KIAA1549)
- STAT4 (signal transducer and activator of transcription 4)
- NFATC1 (nuclear factor of activated T cells 1)
- KCNAB1 (potassium voltage-gated channel subfamily A regulatory beta subunit 1)
- TBX5 (T-box transcription factor 5)
- NKX2-3 (NK2 homeobox 3)
- PDE4D (phosphodiesterase 4D)
- ANKRD55 (ankyrin repeat domain 55)
- RAPGEF4 (Rap guanine nucleotide exchange factor 4)
- SCAMP5 (secretory carrier membrane protein 5)
- CTNNA3 (catenin alpha 3)
- PATJ (PATJ crumbs cell polarity complex component)
- BCL2L15 (BCL2 like 15)
- VAC14 (VAC14 component of PIKFYVE complex)
- FGD5 (FYVE, RhoGEF and PH domain containing 5)
- CD226 (CD226 molecule)
- TCAP (titin-cap)

Gene list: neuromuscular disease
A neuropathy that affect the nerves that control the voluntary muscles. (Human Disease Ontology, DOID_440)
Link: http://jjwanglab.org/gwasdb/gwasdb2/gwasdb2/go_trait/DOID:440
